regulation of complement activation, alternative pathway
Mus musculus, Gene Ontology annotations

Any process that modulates the frequency, rate or extent of the alternative pathway of complement activation.

Identifier: GO:0030451
Synonyms: regulation of complement cascade, alternative pathway
Parent terms: is a regulation of complement activation; is a regulation of innate immune response
Regulates: regulates complement activation, alternative pathway
Child terms with annotated genes: negative regulation of complement activation, alternative pathway (2); positive regulation of complement activation, alternative pathway (2)
Aspect: biological process
Evidence codes: ISO sequence orthology

Genes annotated directly: involved in, ISO (4):
Cfi, Cfh, C3, Cfhr4

Further genes annotated to more specific terms (3):
Cfp, Vsig4, Susd4
